Organism: Homo sapiens
Source: Harmonizome dataset Pathway Commons Protein-Protein Interactions
Set type: interacting protein
Association: protein-protein associations from low-throughput or high-throughput protein-protein interaction data
Measurement: association by data aggregation

Genes (509):
MCM3, TIMM50, RTCB, KRI1, HNRNPF, PABPC1L, MYBBP1A, ACTB, IPO7, HP1BP3, TGM3, DNAJC10, RRP12, ACTA2, BUB3, WDR62, CDSN, PRKRA, RPS14, LARP1, GTF3C5, TCP1, FAM120A, HSPA4, CCDC106,
TIMM44, PABPC3, RPL32, UBE2O, ANAPC1, RBM39, PCNA, MRPL45, MRPS21, EZH2, PTBP1, ENO1, RMDN3, RPS3, PRPF31, SMTN, ASPRV1, MRPS31, CCT2, DYNC1LI1, MED16, PRKDC, MRPL44, DDX3X, THOC6,
GOLGA3, RPS8, HNRNPK, ARPC2, KRT71, SRRM2, EEF1A2, HCFC2, PIK3R4, SERPINB4, RBM14, RPL11, LYAR, LAS1L, ATP5F1B, ACAD11, SPTAN1, TUBB4B, HNRNPDL, ILF2, CARM1, FOXK1, MED27, PCSK6, KRT9,
RBM10, HR, CORO1C, DDX39A, CCT6A, GTPBP4, HSD17B10, HNRNPH2, ALDH1B1, CHM, RPS11, CSTA, SCN1A, ELAVL1, NUP205, COPB2, RPS25, DOK1, IQSEC1, RPL12, RPS4X, KRT10, KATNAL2, COPG1, KCNH2,
HSPA1L, KRT17, TUFM, MPG, TIA1, HP, NCOA3, ALDH16A1, CTPS1, FLNC, CPAP, TRAP1, SQSTM1, SERBP1, TUBB2A, HNRNPH3, CLASP2, TOGARAM1, LYZ, FIP1L1, EEF2, BICD1, AP2A1, FLG2, RPS18,
RPL4, RPL8, PDCD6, MYO3B, IGF2BP1, NUDT1, PCMT1, KRT78, DGAT2L7P, SIPA1L2, PKP3, IGLC1, SAMHD1, C1QBP, KYAT3, NCBP1, PHLPP1, DYNC1H1, KRT1, DLGAP4, HSPB1, RPS26, SSB, SYNCRIP, SF3B3,
PRPH, PHGDH, RPS6, RPL7A, WDR18, CCT7, SRSF5, PRDX3, TXN, CDC5L, AMPD1, HNRNPA2B1, SMARCA5, SNRPD1, RPL36AL, RBM47, ACTN3, RPL38, FLNB, HERC2, LRRC1, SIN3A, EEF1D, NUP50, ACTBL2,
RBMXL2, HNRNPL, GIGYF1, RPL17, DHX9, MED17, PGAM5, RPS20, FABP5, SAFB2, NCAPD3, GGH, LGALS7B, HSPA9, U2AF2, KRT75, FUS, AHCYL2, KRT5, MED13, HNRNPCL1, ZNF207, H1-2, HSPA6, LAD1,
EEF1A1, MYL6, IARS1, KEAP1, RPS13, PRRC2C, FOXK2, DSG1, SLC25A13, XRCC6, RALY, DDX1, TRA2A, PDIA6, PROSER2, CLTC, RPL13AP3, SMC1A, IGHM, RPL21, TUBA1C, HNRNPD, PRDX1, ZYX, HADHA,
TRIM24, RPS24, GNL2, CPT1A, TAGLN2, SEC24C, DDX41, MRPS9, CTTN, HNRNPAB, TNRC6B, PLEC, PHB1, DAZAP1, KRT76, WDR48, TUBB1, CLTCL1, NUP88, GSPT1, SRSF1, RPL3L, KPNA1, CDC16, PREPL,
RCBTB1, YAE1, ACTN1, CNN1, TCOF1, DNAJB6, PFN1, ESR1, RPS27L, RPL18A, MRPS5, RPL23A, TIAL1, DSP, S100A8, NBPF8, EPB41L5, SNRPD3, SMN2, ERCC1, RPS9, SPTBN1, NPM1, RPS4Y1, ILF3,
RPL22, IGHA1, SLC25A5, DDX50, MTA2, UCHL5, LGALS3BP, RPLP1, RRBP1, SRSF2, USP1, SLC25A6, MIDEAS, TF, MIF, NFKB1, GSTP1, NOP56, STK4, UBA52, PPIA, PDHB, CUL9, FYCO1, EEF1B2,
FTSJ3, CAD, FASN, FMR1, TEX10, EEF1G, DAP3, PRPF8, GFAP, PRKCI, NUDT21, MED24, RANBP2, RPF2, MAP1B, SHMT1, ESR2, GAPDH, PES1, ACTR3, HNRNPUL1, RPTN, ZNF326, VHL, CUL2,
HNRNPC, UBR5, EDC4, SLX4IP, LRRC59, IGKV1-5, DNAJA2, LRRC47, AHCY, AKAP9, GOLGA4, NUCLEOLIN, SND1, PPP2R1A, TFG, DDX5, SSBP1, TMEM160, NUP153, MAP1LC3B, TUBB, MATR3, ASB2, VIM, CTNNB1,
KRT2, LUC7L2, SNRPC, KRT13, GNL3, CALML3, ATG3, BAG4, HSPA7, ATG2A, ANKFY1, CALML5, DNTTIP1, HTATSF1, HSPD1, SMARCC2, RPL36, FAM91A1, TRIM28, YBX3, PRDX2, RANBP9, CAND1, STK3, CLCF1,
MED12, GTF3C1, PKM, ATG7, PEF1, MSH2, MYLK2, HNRNPA1, MAP1A, GTF3C4, F7, MKLN1, NUP210, HEATR4, XRCC5, SNRPB, GSN, CCT3, MYO1C, GLO1, HSPA1B, PSMD1, SERPINA1, HSPA8, ANAPC5,
CCAR1, MED23, USP4, SPRR1B, AIFM1, RASSF5, COPG2, NRIP1, KPNA3, KRT14, MYH9, KRT77, HNRNPA3, CAPZB, PTCD3, HSPA4L, CGN, CPSF6, HNRNPM, ERCC4, RUVBL2, HUWE1, HSP90AB2P, PDXK, SLC16A1,
SYNGAP1, CWC15, UBC, DLAT, RACK1, AHCYL1, JUP, MRPS27, SRSF7, PAICS, DDX17, CSNK2A1, SF3A1, HNRNPU, NAT10, GMPS, RANGAP1, ATP5F1A, SSR1, PRDX4, PKP1, MAP1S, SERPINB5, MAGED1, RPLP2,
KHDRBS1, HNRNPA0, RPL7, SAFB, KPNA4, DCAF1, SFPQ, KLHL12, GNB3, TRIM21, PPP1CC, CWC27, TTN, HNRNPH1, KRT24, MRPS22, TUBG1, RBMX, KRT16, HNRNPR, MED14, PABPC5, MMP2, TUBA4A, HSP90AB1,
RPL23, BRD8, MRPS2, DSC1, LONP1, RPL29, SLX4, MED4, XPNPEP3, EWSR1, PHB2, MED1, MRPS15, TAF15, SLC7A6, RPS16, HSPA5, KRT4, RPLP0, GPI, HSPH1, PPP2R3A, PELP1, ATG4B, AHSA1,
RPS7, ALB, RBM25, HCFC1, SNRPE, PBRM1, RBM43, MYH11, SEC23A

Gene set: FLG
filaggrin. The protein encoded by this gene is an intermediate filament-associated protein that aggregates keratin intermediate filaments in mammalian epidermis. It is initially synthesized as a polyprotein precursor, profilaggrin (consisting of multiple filaggrin units of 324 aa each), which is localized in keratohyalin granules, and is subsequently proteolytically processed into individual functional filaggrin molecules. Mutations in this gene are associated with ichthyosis vulgaris.[provided by RefSeq, Dec 2009] (NCBI Entrez Gene Database, 2312)
Link: http://www.ncbi.nlm.nih.gov/gene/2312
